# head morphogenesis (GO:0060323)

Organism: Homo sapiens
Source: miEAA, GO Annotations indirect mature

microRNAs (9):
hsa-miR-1226-3p, hsa-miR-140-3p, hsa-miR-148b-3p, hsa-miR-26b-5p, hsa-miR-4263, hsa-miR-4640-3p, hsa-miR-4735-5p, hsa-miR-576-5p, hsa-miR-6832-3p
